Organism: Homo sapiens
Source: ChEA3 tissue library, upper GI
Content: genes co-expressed with the factor in samples of this tissue

Co-expressed genes (300):
BNIP3P8 MARK3P1 NDUFA3P1 RP4-809F4.1 YBX1P7 ARSDP1 AC144838.2 PGA4 RP11-167P22.4 RP11-435I10.5 RP11-1H8.4 RPL17P17 PGA5 PRELID3BP7 AC004980.10 NDFIP1P1 RP11-17E4.1 CTB-152G17.4 CA9 RP11-255E6.5 RP3-431A14.4 RP4-635A23.3 AC114812.10 RTP3 DAZ2
RPS27P16 RP11-483M24.2 SNRPCP19 RPS29P20 RP11-627K11.3 OR1K1 DUX4L17 ASS1P6 RP11-182I10.2 RP11-28B23.1 PGA3 GNL2P1 HNRNPA1P49 TRAJ55 RP11-91K8.4 RIMKLBP1 RP11-689J19.1 SAPCD2P3 RP11-629O1.3 RP11-655B23.1 CFL1P3 RP11-430H12.2 IGHD2-15 COX5BP3 KRT18P63
TCF3P1 KCTD10P1 SSXP10 HMGN1P2 EGLN1P1 RP11-5N19.3 RP3-522J7.5 RPL7L1P2 RP11-656G20.1 UBE2V1P11 RP11-48O20.5 KRTAP5-8 RPSAP20 RP11-40A7.2 RP11-696F10.1 RP11-334L9.1 AL049758.2 OR10A6 EEIG1 CTD-2014N11.1 AC009274.6 RP3-425C14.7 RP11-432B6.1 SETP10 TMPRSS2
DCAF12L1 TAB3P1 B4GALNT3 CTD-2275D10.2 AC064850.4 RP4-593M8.1 RPL7P29 EIF4EBP1P1 HLA-Z NPM1P26 SEBOX RD3L MTCYBP11 TRAJ9 RP11-82K18.2 RPL38P3 DUOX2 SHROOM3 RP11-466F5.4 FAM107B C1QL3 RCC2P6 GPR174 TSEN15P2 PIGR
AKR7A3 MYRF RP11-402L5.2 CTD-2028E8.1 IGHJ2P TMEM14EP RP11-277I20.3 DNAJB3P OR1J2 RPS26P52 DGKD ITLN1 LAP3P1 FABP5P5 MTND5P14 IGFALS ARHGEF28 RP11-177A2.5 REG1A AC121251.1 GPR52 RP11-411B10.5 FTH1P22 RP13-672B3.5 ZNF29P
PLXNB2 RARRES2P11 CTD-2024I7.1 RP11-457K10.2 RALGAPA2 SMG1P3 KRT19P4 PIK3C2G FAM20A CYP2C58P RP11-49K24.9 HIPK2 NDUFB1P1 PGC RP11-568K15.2 FMO5 RP1-21O18.3 RP5-966M1.7 XYLT2 RP4-614C10.3 ANKRD36C METTL21AP1 CTD-2146O16.1 ESRRG WBP1LP12
SMG1P5 SF3A3P2 RP11-382D8.3 SIDT2 RP11-445J14.1 ITPR3 EPN1 OR7A19P RP11-647O20.1 CTD-2518G19.1 NIPA2P4 AKR1C1 TC2N SCNN1A RP11-813P10.1 RP11-177N22.2 CAPN8 ACER2 SLC9A1 RP11-182I10.1 CTBP2P7 PHB1P5 KLRC3 RP11-677M14.6 IGHV7-56
RP11-206F17.2 RP11-829H16.5 UBE2CP2 RP4-800G7.3 AC108059.4 RP11-252P18.1 RP1-102E24.6 ADH1C AC015849.14 RP11-568G11.5 RP11-325P15.1 CBLIF HID1 AC114812.9 RP11-146D12.5 MLPH RP11-558F24.2 RPL17P11 ABHD2 SPATA13 PTX4 SDHCP2 RNF213 RP11-408I18.9 GGT3P
OSBPL7 GATA4 INF2 GPR148 SNX18P10 AC097523.3 RPL23AP90 NRBF2P5 AC007312.3 BNIP3P24 TBC1D8 RP11-239C9.1 MTND4LP7 RP5-1049G16.4 RP11-72I2.1 RP4-814D15.1 MTUS1 ARFGEF3 ELAPOR1 FER1L6 NMTRQ-TTG12-1 MUCL3 BNIP3P29 NBEAL2 B3GNT7
SRRM2 DNM2 SSR1P1 SRCAP ACTBP14 TLK1P1 GPR150 ASPH MECOM RP11-573M3.3 CDCA4P1 AC003989.4 SF3A3P1 PIM3 OR1L6 RP11-299A16.1 GNRH2 PGAM1P11 FAM149B1P1 GPRC5C SLC41A2 GNG5P3 RP11-317B3.2 ATP8B1 UNC5CL
RP11-1100L3.4 TKTL2 AC083862.6 LARP4B RP11-550A18.1 AP004289.2 COL10A1 UBR4 ELL2 SLC26A6 TPMTP2 ATP1B1 KRT8P34 YRDCP2 OCLM WBP1LP1 ZBTB8OSP1 DOCK5 RP11-242D8.2 RP11-258C19.4 ZAR1 MUC5AC CYP3A5 AC124914.3 RBM47
GLUL MYO5C RP11-208G20.2 SLC9A2 FGD4 UGT1A5 RP11-365F18.6 MTCO1P8 COBLL1 PPAN-P2RY11 GAK RP5-1173P7.1 CLDN18 FOSL2 RP11-320P11.1 RAB11FIP1P1 ANO7 KMT2C BIRC3 FEZF2 LIPF RP5-1042K10.12 PSMD10P1 SLC60A1 HIGD1AP16

Transcription factor: BHLHA15 (basic helix-loop-helix family member a15)
